Compound: SAMURACICLIB
Species: Homo sapiens
Database: DGIdb

Targets (4):
- CDK1 (cyclin dependent kinase 1): inhibitor; GuideToPharmacology
- CDK7 (cyclin dependent kinase 7): inhibitor; GuideToPharmacology
- CDK2 (cyclin dependent kinase 2): inhibitor; GuideToPharmacology
- CDK9 (cyclin dependent kinase 9): inhibitor; GuideToPharmacology
